Organism: Caenorhabditis elegans
Source: WormEnrichr library Coexpression Predicted GO Biological Process 2018
Set type: genes predicted for the term from their co-expression with genes already linked to it

Genes (145):
- ani-1 (Anillin-like protein 1)
- apc-1 (Anaphase-promoting complex subunit 1)
- aph-2 (Nicastrin)
- apr-1 (Adenomatous polyposis coli protein;Adenomatous polyposis coli protein-related protein 1)
- aptf-4 (Transcription factor aptf-4)
- ari-1.3 (RBR-type E3 ubiquitin transferase)
- aspm-1 (Calponin-homology (CH) domain-containing protein)
- athp-2 (Bromodomain adjacent to zinc finger domain protein 1A)
- bmk-1 (Kinesin-like protein)
- capg-1 (Condensin complex subunit capg-1)
- capg-2 (CAP-G condensin subunit)
- ccar-1 (DBC1/CARP1 catalytically inactive NUDIX hydrolase domain-containing protein;SAP domain-containing ribonucleoprotein)
- cdh-4 (Cadherin-4)
- cdk-1 (Cyclin-dependent kinase 1)
- cdk-11.2 (Cyclin-dependent kinase 11.2)
- cdl-1 (Histone RNA hairpin-binding protein)
- cec-3 (Chromo domain-containing protein cec-3)
- cid-1 (4Fe-4S ferredoxin-type domain-containing protein)
- coh-1 (Rad21/Rec8-like protein C-terminal eukaryotic domain-containing protein;Rad21_Rec8 domain-containing protein)
- cpsf-3 (Cleavage and polyadenylation specificity factor subunit 3)
- ctf-4 (WDHD1/CFT4 second beta-propeller domain-containing protein)
- cul-1 (Cullin-1)
- cup-14 (RUN domain-containing protein;Rubicon Homology domain-containing protein)
- cyb-1 (G2/mitotic-specific cyclin-B1)
- cyk-4 (Rac GTPase-activating protein 1)
- cyn-8 (Peptidyl-prolyl cis-trans isomerase 8)
- ddx-17 (RNA helicase)
- div-1 (DNA polymerase alpha subunit B)
- dot-1.4 (Histone-lysine N-methyltransferase, H3 lysine-79 specific)
- dpy-28 (Condensin complex subunit 1)
- dsh-2 (DiSHevelled related)
- efl-1 (E2F/DP family winged-helix DNA-binding domain-containing protein)
- eftu-2 (Tr-type G domain-containing protein)
- emb-27 (Cell division cycle protein 16 homolog)
- emb-5 (Suppressor of Ty 6 homolog)
- epg-2 (Ectopic P granules protein 2)
- ergo-1 (Piwi domain-containing protein;Piwi-like protein ergo-1)
- evl-14 (Cnd1 domain-containing protein)
- fbxl-2 (F-box domain-containing protein)
- flh-1 (FLYWCH transcription factor 1)
- fzy-1 (WD repeat-containing protein fzy-1)
- gfi-3 (Protein gfi-3)
- gip-1 (Gamma tubulin complex component protein N-terminal domain-containing protein;Gamma-tubulin complex component)
- gon-4 (GON-4-like protein)
- hcf-1 (Host cell factor homolog hcf-1)
- hcp-1 (HoloCentric chromosome binding Protein)
- hcp-6 (Condensin-2 complex subunit hcp-6)
- hda-1 (Histone deacetylase 1)
- hel-1 (Spliceosome RNA helicase DDX39B homolog)
- him-10 (Kinetochore protein Nuf2 homolog)
- hsr-9 (Protein hsr-9)
- icp-1 (Inner centromere protein ARK-binding domain-containing protein)
- ify-1 (Securin-like protein)
- isw-1 (Chromatin-remodeling complex ATPase chain isw-1)
- kle-2 (Condensin-2 complex subunit kle-2)
- knl-1 (Outer kinetochore KNL1 complex subunit knl-1)
- let-418 (Protein let-418)
- lex-1 (Tat-binding homolog 7)
- lig-1 (DNA ligase 1)
- lin-15B (Protein lin-15B)
- lin-35 (Retinoblastoma-like protein homolog lin-35)
- lin-53 (putative histone-binding protein lin-53)
- lin-65 (ML domain-containing protein;RING-type domain-containing protein;uncharacterized protein)
- lin-9 (Protein lin-9)
- lmn-1 (Lamin-1)
- lrr-1 (PIF1/LRR1 pleckstrin homology domain-containing protein)
- mcd-1 (Modifier of cell death)
- mcm-10 (Protein MCM10 homolog)
- mcm-4 (DNA replication licensing factor mcm-4)
- mcm-7 (DNA replication licensing factor MCM7)
- mis-12 (uncharacterized protein)
- nasp-2 (Tetratricopeptide SHNi-TPR domain-containing protein)
- ncbp-1 (Nuclear cap-binding protein subunit 1)
- ndc-80 (Kinetochore protein ndc-80)
- nop-1 (Pseudocleavage protein nop-1)
- npp-10 (Nuclear pore complex protein Nup98)
- npp-21 (TPR_MLP1_2 domain-containing protein)
- npp-3 (Nuclear Pore complex Protein)
- npp-8 (Nucleoporin Nup133/Nup155-like C-terminal domain-containing protein;Nucleoporin Nup133/Nup155-like N-terminal domain-containing protein;Nucleoporin_N domain-containing protein)
- nrde-3 (Nuclear RNAi defective-3 protein)
- nrde-4 (ANK_REP_REGION domain-containing protein)
- orc-5 (Origin recognition complex subunit 5 C-terminal domain-containing protein)
- pafo-1 (RNA polymerase II-associated factor 1 homolog)
- pash-1 (DRBM domain-containing protein)
- patr-1 (Protein PAT1 homolog 1)
- pbrm-1 (Bromo domain-containing protein;HMG box domain-containing protein)
- pcn-1 (Proliferating cell nuclear antigen)
- pdk-1 (3-phosphoinositide-dependent protein kinase 1)
- phf-10 (PHD finger protein 10;PHD-type domain-containing protein)
- plrg-1 (Pleiotropic regulator 1)
- pole-1 (DNA polymerase epsilon catalytic subunit)
- pqe-1 (Putative RNA exonuclease pqe-1)
- pri-1 (DNA primase small subunit)
- prp-19 (Pre-mRNA-processing factor 19)
- prp-8 (Pre-mRNA-splicing factor 8 homolog)
- rcq-5 (ATP-dependent DNA helicase)
- rgr-1 (Mediator of RNA polymerase II transcription subunit 14)
- rnr-1 (Ribonucleoside-diphosphate reductase large subunit)
- rnr-2 (Ribonucleoside-diphosphate reductase small chain)
- rpa-1 (putative replication factor A 73 kDa subunit)
- rsp-1 (putative splicing factor, arginine/serine-rich 1)
- san-1 (BUB1 N-terminal domain-containing protein)
- sdc-1 (C2H2-type domain-containing protein;Zinc finger protein sdc-1)
- sdz-28 (BTB domain-containing protein)
- set-2 (Histone-lysine N-methyltransferase set-2)
- sftb-1 (Splicing factor 3B subunit 1 domain-containing protein)
- sir-2.1 (NAD-dependent protein deacetylase sir-2.1)
- skp-1 (mammalian SKIP (Ski interacting protein) homolog)
- slc-17.2 (putative transporter slc-17.2)
- smc-4 (Structural maintenance of chromosomes protein 4)
- snrp-40.1 (U5 small nuclear ribonucleoprotein 40 kDa protein)
- soap-1 (HEAT repeat-containing protein 5B)
- spd-2 (Spindle-defective protein 2)
- spr-4 (Suppressor of presenilin protein 4)
- spt-16 (FACT complex subunit spt-16)
- spt-5 (Transcription elongation factor SPT5)
- srgp-1 (Rho-GAP domain-containing protein)
- srrt-1 (Serrate RNA effector molecule homolog)
- stip-1 (Septin and tuftelin-interacting protein 1 homolog;Tuftelin interacting protein N-terminal domain-containing protein)
- swan-1 (WD_REPEATS_REGION domain-containing protein)
- swsn-2.2 (SWI/SNF chromatin-remodeling accessory subunit 2)
- syf-3 (Pre-mRNA-splicing factor Syf1/CRNKL1-like C-terminal HAT-repeats domain-containing protein)
- taf-1 (Bromo domain-containing protein;Transcription initiation factor TFIID subunit 1)
- taf-11.1 (Transcription initiation factor TFIID subunit 11)
- tba-1 (Tubulin alpha chain)
- tftc-3 (TPR_REGION domain-containing protein)
- tim-1 (Protein timeless homolog)
- tlf-1 (TATA box-binding protein-like 1)
- tlk-1 (Protein kinase domain-containing protein;Serine/threonine-protein kinase tousled-like 1)
- toe-2 (Target of ERK kinase mpk-1)
- top-2 (DNA topoisomerase 2 top-2)
- ubq-1 (Ubiquitin-related)
- ubr-5 (E3 ubiquitin-protein ligase UBR5)
- ulp-2 (Ubiquitin-like protease 2;Ubiquitin-like protease family profile domain-containing protein)
- unc-37 (Transcription factor unc-37)
- ung-1 (Uracil-DNA glycosylase)
- vet-6 (Very Early Transcript)
- vrk-1 (Serine/threonine-protein kinase VRK1)
- wdr-48 (WD repeat-containing protein 48 homolog)
- wdr-5.1 (WD repeat-containing protein wdr-5.1)
- xpo-1 (Exportin-1 C-terminal domain-containing protein;Importin N-terminal domain-containing protein)
- xpo-7 (Exportin-7)
- zen-4 (Kinesin-like protein)
- ztf-11 (Zinc finger protein ztf-11)
- zyg-12 (Zygote defective protein 12)

Gene list: regulation of histone methylation (GO:0031060)
